Set: CCNF
Species: Homo sapiens
Database: Harmonizome dataset Pathway Commons Protein-Protein Interactions
Description: cyclin F. This gene encodes a member of the cyclin family. Cyclins are important regulators of cell cycle transitions through their ability to bind and activate cyclin-dependent protein kinases. This member also belongs to the F-box protein family which is characterized by an approximately 40 amino acid motif, the F-box. The F-box proteins constitute one of the four subunits of the ubiquitin protein ligase complex called SCFs (SKP1-cullin-F-box), which function in phosphorylation-dependent ubiquitination. The F-box proteins are divided into 3 classes: Fbws containing WD-40 domains, Fbls containing leucine-rich repeats, and Fbxs containing either different protein-protein interaction modules or no recognizable motifs. The protein encoded by this gene belongs to the Fbxs class and it was one of the first proteins in which the F-box motif was identified. [provided by RefSeq, Jul 2008] (NCBI Entrez Gene Database, 899)
Link: http://www.ncbi.nlm.nih.gov/gene/899
Set type: interacting protein
Association: protein-protein associations from low-throughput or high-throughput protein-protein interaction data
Measurement: association by data aggregation

Genes (14):
CUL1 CCP110 NUSAP1 NEURL4 SKP1 CDK1 UBC RRM1 PSMA6 NRF1 FZR1 RRM2 CCNB1 RBX1
